CHCHD2 (Homo sapiens): relations recorded in curated interaction databases

CHCHD2 interacts with ABCC2 (BioGRID) [PMID 22939629]; ADAMTSL4 (IntAct/BioGRID) [PMID 25416956]; ADCK1 (BioGRID) [PMID 27499296]; ADCK5 (BioGRID) [PMID 27499296]; ADRA2C (IntAct/BioGRID) [PMID 32296183]; AFG1L (BioGRID) [PMID 27499296]; AFG3L2 (BioGRID) [PMID 27499296]; ALYREF (IntAct/BioGRID) [PMID 27173435]; APOOL (BioGRID) [PMID 27499296]; ARHGAP31 (BioGRID) [PMID 32203420]; ARHGAP36 (IntAct/BioGRID) [PMID 32203420]; ARHGAP39 (BioGRID) [PMID 32203420]; ARHGEF1 (BioGRID) [PMID 32203420]; ARHGEF16 (BioGRID) [PMID 32203420]; ARHGEF40 (IntAct/BioGRID) [PMID 32203420]; ATF2 (BioGRID) [PMID 33961781]; ATP5F1A (BioGRID) [PMID 27499296]; ATP5F1C (BioGRID) [PMID 27499296]; ATP5MK (BioGRID) [PMID 27499296]; ATP5PB (BioGRID) [PMID 27499296]; ATP5PD (BioGRID) [PMID 26344197, 27499296]; ATP5PF (BioGRID) [PMID 27499296]; ATP9A (BioGRID) [PMID 33961781]; BAG1 (BioGRID) [PMID 33961781]; BBC3 (BioGRID) [PMID 33961781].
CHCHD2 interacts with BCLAF1 (BioGRID) [PMID 33961781]; BHLHA15 (IntAct/BioGRID) [PMID 28514442, 33961781]; BNC2 (BioGRID) [PMID 33961781]; C15orf48 (BioGRID) [PMID 27499296]; C1QBP (BioGRID) [PMID 27499296, 32877691, 33961781]; CACTIN (BioGRID) [PMID 33961781]; CANX (IntAct/BioGRID) [PMID 29568061]; CBL (BioGRID) [PMID 36470425]; CCDC71L (BioGRID) [PMID 33961781]; CCDC8 (BioGRID) [PMID 33961781]; CDCA8 (BioGRID) [PMID 33961781]; CDK13 (BioGRID) [PMID 33961781]; CDY2A (IntAct/BioGRID) [PMID 24981860]; CDY2B (IntAct/BioGRID) [PMID 24981860]; CHCHD10 (IntAct/BioGRID) [PMID 27499296, 30084972, 30496485, 30530185]; CHCHD4 (BioGRID) [PMID 33961781]; CHCHD5 (BioGRID) [PMID 33961781]; CHCHD6 (BioGRID) [PMID 26344197]; CHST8 (IntAct/BioGRID) [PMID 26186194, 28514442, 33961781]; CHTOP (BioGRID) [PMID 33961781]; CISD1 (BioGRID) [PMID 33961781]; CISD3 (BioGRID) [PMID 27499296]; CLK3 (BioGRID) [PMID 33961781]; CLPX (BioGRID) [PMID 27499296]; CMAS (BioGRID) [PMID 33961781].
CHCHD2 interacts with CMYA5 (IntAct) [PMID 19343720]; COQ10B (BioGRID) [PMID 27499296]; COQ3 (BioGRID) [PMID 27499296]; COQ4 (BioGRID) [PMID 27499296]; COQ6 (BioGRID) [PMID 27499296]; COQ7 (BioGRID) [PMID 27499296]; COQ8A (BioGRID) [PMID 27499296]; COQ8B (BioGRID) [PMID 27499296]; COQ9 (BioGRID) [PMID 27499296]; COX5A (BioGRID) [PMID 27499296]; COX5B (BioGRID) [PMID 22939629]; COX6A1 (BioGRID) [PMID 27499296]; COX6C (BioGRID) [PMID 27499296]; CRYBA1 (IntAct/BioGRID) [PMID 32296183]; CTAG1A (IntAct/BioGRID) [PMID 32296183]; CTAG1B (IntAct/BioGRID) [PMID 32296183]; CXCL14 (BioGRID) [PMID 33961781]; CYBA (BioGRID) [PMID 33961781]; CYSRT1 (IntAct/BioGRID) [PMID 32296183]; DDX50 (BioGRID) [PMID 33961781]; DDX54 (BioGRID) [PMID 33961781]; DHRS4 (BioGRID) [PMID 27499296]; DHX57 (BioGRID) [PMID 33961781]; DNAJC19 (BioGRID) [PMID 33957083]; DSG2 (BioGRID) [PMID 22939629].
CHCHD2 interacts with DUXAP10 (BioGRID) [PMID 33961781]; ECH1 (BioGRID) [PMID 27499296]; EHMT2 (IntAct/BioGRID) [PMID 25416956]; EIF2B1 (BioGRID) [PMID 33961781]; EMC1 (BioGRID) [PMID 27342126]; EMC2 (BioGRID) [PMID 27342126]; EML3 (BioGRID) [PMID 33961781]; ETFRF1 (BioGRID) [PMID 27499296]; FAF1 (BioGRID) [PMID 33961781]; FAM136A (BioGRID) [PMID 27499296]; FARS2 (BioGRID) [PMID 27499296]; FBL (BioGRID) [PMID 33961781]; FBXO33 (BioGRID) [PMID 33961781]; FBXO7 (BioGRID) [PMID 27503909]; FKBP10 (BioGRID) [PMID 27499296]; FMC1 (BioGRID) [PMID 27499296]; FNTA (IntAct/BioGRID) [PMID 24981860]; FNTB (IntAct/BioGRID) [PMID 24981860]; FOXD4 (IntAct/BioGRID) [PMID 28514442, 33961781]; FOXE3 (BioGRID) [PMID 33961781]; FOXRED1 (BioGRID) [PMID 25678554]; FZR1 (BioGRID) [PMID 33306668]; GAS2L2 (BioGRID) [PMID 33961781]; GHITM (BioGRID) [PMID 27499296]; GLRX5 (BioGRID) [PMID 27499296].
CHCHD2 interacts with GNLY (BioGRID) [PMID 33961781]; GOLGA2 (IntAct/BioGRID) [PMID 25416956, 32296183]; GPATCH2L (BioGRID) [PMID 33961781]; GRSF1 (BioGRID) [PMID 27499296]; GTF3C1 (BioGRID) [PMID 33961781]; GTF3C2 (BioGRID) [PMID 33961781]; H2AB1 (BioGRID) [PMID 33961781]; HAUS1 (BioGRID) [PMID 24981860]; HAUS2 (IntAct/BioGRID) [PMID 24981860]; HAUS3 (IntAct/BioGRID) [PMID 24981860]; HAUS4 (BioGRID) [PMID 24981860]; HAUS5 (BioGRID) [PMID 24981860]; HAUS6 (BioGRID) [PMID 24981860]; HAUS7 (BioGRID) [PMID 24981860]; HAUS8 (IntAct/BioGRID) [PMID 24981860]; HES6 (BioGRID) [PMID 33961781]; HEXIM1 (BioGRID) [PMID 29845934]; HIF1AN (IntAct/BioGRID) [PMID 24981860]; HNF4A (BIND) [PMID 14988562]; HOXA9 (BioGRID) [PMID 33961781]; HTT (IntAct) [PMID 17500595, 32814053]; IDE (BioGRID) [PMID 27499296]; IKZF3 (IntAct/BioGRID) [PMID 25416956, 31515488]; INCA1 (IntAct/BioGRID) [PMID 25416956]; KDM5A (IntAct/BioGRID) [PMID 24981860].
CHCHD2 interacts with KHSRP (BioGRID) [PMID 26344197]; KLF13 (BioGRID) [PMID 33961781]; KLHL24 (BioGRID) [PMID 33961781]; KRT31 (IntAct/BioGRID) [PMID 25416956]; KRT40 (IntAct/BioGRID) [PMID 25416956]; LARP7 (BioGRID) [PMID 29845934]; LBR (BioGRID) [PMID 33961781]; LHX4 (IntAct/BioGRID) [PMID 25416956, 31515488]; LMNA (IntAct/BioGRID) [PMID 29568061]; LSM14B (BioGRID) [PMID 33961781]; LUC7L (BioGRID) [PMID 33961781]; LYRM4 (BioGRID) [PMID 27499296]; MAGED2 (BioGRID) [PMID 33961781]; MAIP1 (BioGRID) [PMID 27499296]; MBD6 (BioGRID) [PMID 33961781]; MCF2L2 (BioGRID) [PMID 32203420]; MECOM (IntAct/BioGRID) [PMID 24981860]; MEPCE (BioGRID) [PMID 29845934, 33961781]; MIF4GD (IntAct/BioGRID) [PMID 32296183]; MMGT1 (BioGRID) [PMID 27342126]; NARS2 (BioGRID) [PMID 27499296]; NDUFA4 (BioGRID) [PMID 27499296]; NDUFA8 (BioGRID) [PMID 26344197]; NDUFAF8 (BioGRID) [PMID 27499296]; NDUFS3 (BioGRID) [PMID 27499296].
CHCHD2 interacts with NEUROG3 (BioGRID) [PMID 33961781]; NHSL3 (BioGRID) [PMID 33961781]; NIPSNAP1 (BioGRID) [PMID 27499296]; NME4 (BioGRID) [PMID 27499296]; NOL12 (BioGRID) [PMID 33961781]; NOL9 (BioGRID) [PMID 33961781]; NOM1 (BioGRID) [PMID 33961781]; NRDC (BioGRID) [PMID 27499296]; OCRL (BioGRID) [PMID 32203420]; OIP5 (IntAct/BioGRID) [PMID 32296183]; P4HB (IntAct/BioGRID) [PMID 32296183]; PAK5 (BioGRID) [PMID 27499296]; PBX4 (IntAct/BioGRID) [PMID 32296183]; PDE12 (BioGRID) [PMID 27499296]; PDHA1 (IntAct/BioGRID) [PMID 29128334]; PHF10 (BioGRID) [PMID 33961781]; PITRM1 (BioGRID) [PMID 27499296]; PLEKHF2 (IntAct/BioGRID) [PMID 32296183]; PLEKHG3 (BioGRID) [PMID 32203420]; PMPCA (BioGRID) [PMID 27499296]; PMPCB (BioGRID) [PMID 27499296]; POLDIP2 (IntAct/BioGRID) [PMID 27499296, 32296183, 33961781]; POLRMT (BioGRID) [PMID 27499296]; PPA2 (BioGRID) [PMID 26344197]; PRDM9 (IntAct/BioGRID) [PMID 24981860].
CHCHD2 interacts with PRKCZ (BioGRID) [PMID 29491746]; PRM2 (BioGRID) [PMID 33961781]; PRPF3 (IntAct/BioGRID) [PMID 27173435]; PRPF4 (IntAct/BioGRID) [PMID 27173435]; PRRC2A (BioGRID) [PMID 33961781]; PRRC2C (BioGRID) [PMID 33961781]; PTPMT1 (BioGRID) [PMID 27499296]; PTRH2 (BioGRID) [PMID 27499296]; RAD1 (IntAct/BioGRID) [PMID 24981860]; RBM23 (BioGRID) [PMID 33961781]; RBM26 (BioGRID) [PMID 33961781]; RBM27 (BioGRID) [PMID 33961781]; RECQL4 (BioGRID) [PMID 33961781]; REL (IntAct/BioGRID) [PMID 25416956]; RHOG (BioGRID) [PMID 31871319]; RIOX1 (BioGRID) [PMID 33961781]; RNASEH1 (BioGRID) [PMID 27499296, 33961781]; RNF144B (BioGRID) [PMID 32296183]; RNF220 (BioGRID) [PMID 33961781]; RNF34 (IntAct/BioGRID) [PMID 24981860]; RPL24 (BioGRID) [PMID 22939629]; RRP1 (BioGRID) [PMID 33961781]; RRP12 (BioGRID) [PMID 33961781]; SARS2 (BioGRID) [PMID 27499296]; SCAF4 (BioGRID) [PMID 33961781].
CHCHD2 interacts with SDHA (IntAct/BioGRID) [PMID 29128334]; SENP3 (BioGRID) [PMID 33961781]; SETD6 (IntAct/BioGRID) [PMID 24981860]; SIRT1 (IntAct/BioGRID) [PMID 19343720]; SLC15A3 (IntAct/BioGRID) [PMID 30833792]; SOD1 (IntAct/BioGRID) [PMID 29128334]; SP140L (BioGRID) [PMID 33961781]; SPATA20 (BioGRID) [PMID 27499296]; SPRYD4 (BioGRID) [PMID 27499296]; SS18L2 (BioGRID) [PMID 33961781]; TCF25 (BioGRID) [PMID 35831314]; TCF4 (IntAct/BioGRID) [PMID 25416956]; TDRD7 (IntAct/BioGRID) [PMID 24981860]; TEX10 (BioGRID) [PMID 33961781]; THG1L (BioGRID) [PMID 27499296]; THRAP3 (BioGRID) [PMID 33961781]; TIAM1 (BioGRID) [PMID 32203420]; TIMM44 (BioGRID) [PMID 27499296]; TIMM50 (BioGRID) [PMID 27499296]; TMEM126A (BioGRID) [PMID 27499296]; TNFSF12 (BioGRID) [PMID 33961781]; TOMM40 (BioGRID) [PMID 26344197]; TRAF2 (IntAct/BioGRID) [PMID 32296183]; TREX1 (BioGRID) [PMID 21516116]; TRIM42 (IntAct/BioGRID) [PMID 32296183].
CHCHD2 interacts with TRIM54 (IntAct/BioGRID) [PMID 25416956]; TRMT1 (BioGRID) [PMID 27499296]; TRMT10C (BioGRID) [PMID 27499296]; TSC1 (IntAct/BioGRID) [PMID 32296183]; UBE2V2 (IntAct/BioGRID) [PMID 24981860]; UQCC2 (BioGRID) [PMID 27499296]; USP54 (IntAct/BioGRID) [PMID 32296183]; UTP25 (BioGRID) [PMID 33961781]; WDR77 (BioGRID) [PMID 28977470]; XPNPEP3 (BioGRID) [PMID 27499296]; YBEY (BioGRID) [PMID 27499296]; YBX1 (IntAct/BioGRID) [PMID 22118625, 33961781, 35271311]; YBX3 (BioGRID) [PMID 33961781]; YY1AP1 (BioGRID) [PMID 33961781]; ZFP91 (BioGRID) [PMID 33961781]; ZMYND12 (IntAct/BioGRID) [PMID 32296183]; ZNF579 (BioGRID) [PMID 33961781]; ZNF593 (BioGRID) [PMID 33961781]; ZNF638 (BioGRID) [PMID 33961781]; ZRANB1 (BioGRID) [PMID 35944360]; ZYG11B (BioGRID) [PMID 33961781].